Organism: Homo sapiens
Source: miEAA, GO Annotations indirect mature

microRNAs (696):
hsa-miR-6879-5p, hsa-miR-371a-5p, hsa-miR-30e-5p, hsa-miR-588, hsa-miR-499a-5p, hsa-miR-511-3p, hsa-miR-1306-5p, hsa-miR-29c-3p, hsa-miR-186-3p, hsa-miR-585-3p, hsa-miR-3185, hsa-miR-602, hsa-miR-593-3p, hsa-miR-6514-5p, hsa-miR-6744-3p, hsa-miR-640, hsa-miR-30c-5p, hsa-miR-2113, hsa-miR-191-5p, hsa-miR-590-3p, hsa-miR-375-3p, hsa-miR-6765-5p, hsa-miR-9-3p, hsa-miR-651-3p, hsa-miR-6793-5p,
hsa-miR-1827, hsa-miR-548t-3p, hsa-miR-6776-3p, hsa-miR-23b-3p, hsa-miR-299-5p, hsa-miR-4433a-3p, hsa-miR-106b-5p, hsa-miR-491-3p, hsa-miR-5685, hsa-miR-548aa, hsa-miR-7856-5p, hsa-miR-20b-5p, hsa-miR-7159-3p, hsa-miR-4728-5p, hsa-miR-3173-3p, hsa-miR-580-3p, hsa-miR-5698, hsa-miR-4690-3p, hsa-miR-6778-5p, hsa-miR-8087, hsa-miR-6788-5p, hsa-miR-6790-3p, hsa-miR-4525, hsa-miR-485-5p, hsa-miR-365b-5p,
hsa-miR-198, hsa-miR-6877-3p, hsa-miR-4731-5p, hsa-miR-4725-3p, hsa-miR-520d-3p, hsa-miR-6727-3p, hsa-miR-519d-3p, hsa-miR-4786-5p, hsa-miR-3923, hsa-miR-100-5p, hsa-miR-6851-5p, hsa-miR-148b-3p, hsa-miR-379-3p, hsa-miR-1976, hsa-miR-34b-5p, hsa-miR-6752-3p, hsa-miR-1285-3p, hsa-miR-92b-3p, hsa-miR-497-5p, hsa-miR-5703, hsa-miR-4667-5p, hsa-miR-300, hsa-miR-372-3p, hsa-miR-520d-5p, hsa-miR-520e-3p,
hsa-miR-4485-5p, hsa-miR-144-3p, hsa-miR-381-3p, hsa-miR-6133, hsa-miR-6859-5p, hsa-miR-1298-3p, hsa-miR-4271, hsa-miR-215-5p, hsa-miR-130b-5p, hsa-miR-6869-5p, hsa-let-7g-5p, hsa-miR-6827-5p, hsa-miR-3125, hsa-miR-520a-5p, hsa-miR-7155-5p, hsa-miR-6510-5p, hsa-miR-3667-3p, hsa-miR-6828-5p, hsa-miR-103a-3p, hsa-miR-6812-3p, hsa-miR-4478, hsa-miR-7157-5p, hsa-miR-548g-5p, hsa-miR-6722-5p, hsa-miR-130a-3p,
hsa-miR-221-3p, hsa-miR-8485, hsa-miR-4309, hsa-miR-302c-5p, hsa-miR-20a-5p, hsa-miR-520g-3p, hsa-miR-362-3p, hsa-miR-4668-5p, hsa-miR-6124, hsa-let-7a-5p, hsa-miR-3120-5p, hsa-miR-203a-3p, hsa-miR-4491, hsa-miR-7703, hsa-miR-2276-3p, hsa-miR-377-5p, hsa-miR-8085, hsa-miR-3934-5p, hsa-miR-21-5p, hsa-miR-6880-5p, hsa-miR-891b, hsa-miR-5197-3p, hsa-miR-3180-5p, hsa-miR-374a-5p, hsa-miR-2355-5p,
hsa-miR-140-5p, hsa-miR-128-3p, hsa-miR-942-5p, hsa-miR-1206, hsa-miR-4436b-3p, hsa-miR-3975, hsa-miR-887-5p, hsa-let-7e-5p, hsa-miR-6745, hsa-miR-6748-5p, hsa-miR-520b-3p, hsa-miR-3135b, hsa-miR-3202, hsa-miR-5189-5p, hsa-miR-363-5p, hsa-miR-5006-5p, hsa-miR-4531, hsa-let-7i-5p, hsa-miR-4644, hsa-miR-125a-5p, hsa-miR-6750-3p, hsa-miR-4522, hsa-miR-181a-5p, hsa-miR-6134, hsa-miR-4802-5p,
hsa-miR-3180-3p, hsa-miR-518b, hsa-miR-135b-5p, hsa-miR-4322, hsa-miR-3190-3p, hsa-miR-4665-5p, hsa-miR-6759-5p, hsa-miR-345-3p, hsa-miR-193b-5p, hsa-miR-18a-5p, hsa-miR-6732-3p, hsa-miR-7977, hsa-miR-512-3p, hsa-miR-383-3p, hsa-miR-4772-3p, hsa-miR-6756-5p, hsa-miR-650, hsa-miR-6769b-5p, hsa-miR-124-3p, hsa-miR-3941, hsa-miR-130b-3p, hsa-miR-6797-5p, hsa-miR-1251-3p, hsa-miR-3617-5p, hsa-miR-520f-5p,
hsa-miR-192-5p, hsa-miR-6734-5p, hsa-miR-3174, hsa-miR-4530, hsa-miR-1304-5p, hsa-miR-512-5p, hsa-miR-6513-5p, hsa-miR-1343-5p, hsa-miR-4319, hsa-miR-4265, hsa-miR-1229-3p, hsa-miR-3198, hsa-miR-129-1-3p, hsa-miR-1277-5p, hsa-miR-4310, hsa-miR-2467-3p, hsa-miR-539-5p, hsa-miR-518c-3p, hsa-miR-573, hsa-miR-6779-5p, hsa-miR-6077, hsa-miR-4714-5p, hsa-miR-6840-3p, hsa-miR-125a-3p, hsa-miR-6720-5p,
hsa-miR-133b, hsa-miR-5093, hsa-miR-6763-5p, hsa-miR-548f-5p, hsa-miR-620, hsa-let-7c-5p, hsa-miR-877-3p, hsa-miR-562, hsa-miR-342-3p, hsa-miR-548ag, hsa-miR-3187-3p, hsa-miR-3671, hsa-miR-149-5p, hsa-miR-424-5p, hsa-miR-4294, hsa-miR-6829-3p, hsa-miR-3714, hsa-miR-769-5p, hsa-miR-3662, hsa-miR-376c-3p, hsa-miR-4276, hsa-miR-3163, hsa-miR-15a-5p, hsa-miR-4426, hsa-miR-524-5p,
hsa-miR-25-3p, hsa-miR-6502-5p, hsa-miR-1301-3p, hsa-miR-3188, hsa-miR-103a-2-5p, hsa-miR-19a-3p, hsa-miR-34a-5p, hsa-miR-3609, hsa-miR-1200, hsa-miR-6511b-5p, hsa-miR-939-3p, hsa-miR-4736, hsa-miR-143-5p, hsa-miR-520a-3p, hsa-miR-6870-5p, hsa-miR-939-5p, hsa-miR-371b-5p, hsa-miR-2053, hsa-miR-3913-5p, hsa-miR-5010-5p, hsa-miR-2681-5p, hsa-miR-4483, hsa-miR-4693-3p, hsa-miR-6849-3p, hsa-miR-483-5p,
hsa-miR-4715-3p, hsa-miR-129-2-3p, hsa-miR-502-5p, hsa-miR-3689d, hsa-miR-4696, hsa-miR-1253, hsa-miR-6864-5p, hsa-miR-1273c, hsa-miR-302d-3p, hsa-miR-6778-3p, hsa-miR-5193, hsa-miR-4772-5p, hsa-miR-5009-3p, hsa-miR-8084, hsa-miR-6734-3p, hsa-miR-200a-3p, hsa-miR-4482-3p, hsa-miR-3187-5p, hsa-miR-6811-5p, hsa-miR-3150a-3p, hsa-miR-548s, hsa-miR-6780a-3p, hsa-miR-6834-5p, hsa-miR-10b-5p, hsa-miR-6506-5p,
hsa-miR-4524b-3p, hsa-miR-4295, hsa-miR-4649-3p, hsa-miR-4695-5p, hsa-miR-138-2-3p, hsa-miR-6746-5p, hsa-miR-455-3p, hsa-miR-6872-3p, hsa-miR-4668-3p, hsa-miR-4516, hsa-miR-4755-3p, hsa-miR-5584-5p, hsa-miR-6769a-5p, hsa-miR-30d-5p, hsa-miR-7852-3p, hsa-miR-6780b-5p, hsa-miR-6747-3p, hsa-miR-431-5p, hsa-miR-8076, hsa-miR-196b-5p, hsa-miR-766-3p, hsa-miR-6720-3p, hsa-miR-655-3p, hsa-miR-4280, hsa-miR-5192,
hsa-miR-4500, hsa-miR-143-3p, hsa-miR-4722-3p, hsa-miR-30e-3p, hsa-miR-3155b, hsa-miR-1207-5p, hsa-miR-378a-5p, hsa-miR-4657, hsa-miR-6806-5p, hsa-miR-4252, hsa-miR-4709-5p, hsa-miR-4753-3p, hsa-miR-619-5p, hsa-miR-4797-5p, hsa-miR-518a-3p, hsa-miR-6888-3p, hsa-miR-3155a, hsa-miR-4763-5p, hsa-miR-548ac, hsa-miR-125b-5p, hsa-miR-6805-5p, hsa-miR-32-3p, hsa-miR-19b-3p, hsa-miR-483-3p, hsa-miR-491-5p,
hsa-miR-29a-5p, hsa-miR-6726-5p, hsa-miR-3132, hsa-miR-3689c, hsa-miR-625-5p, hsa-miR-4729, hsa-miR-500a-3p, hsa-miR-6819-3p, hsa-miR-3916, hsa-miR-373-5p, hsa-miR-1227-3p, hsa-miR-633, hsa-miR-3126-3p, hsa-miR-6832-5p, hsa-miR-518d-3p, hsa-miR-7154-3p, hsa-miR-205-5p, hsa-miR-4775, hsa-miR-6782-5p, hsa-miR-98-5p, hsa-miR-658, hsa-miR-6835-3p, hsa-miR-6735-5p, hsa-miR-1247-3p, hsa-miR-513c-3p,
hsa-miR-3940-3p, hsa-miR-4510, hsa-miR-30b-3p, hsa-miR-374c-5p, hsa-miR-5190, hsa-miR-3122, hsa-miR-3926, hsa-miR-4438, hsa-miR-450a-1-3p, hsa-miR-6895-3p, hsa-miR-6777-3p, hsa-miR-32-5p, hsa-miR-2467-5p, hsa-miR-6126, hsa-miR-1203, hsa-miR-30a-5p, hsa-miR-503-5p, hsa-miR-301a-3p, hsa-miR-6890-3p, hsa-miR-1273h-5p, hsa-miR-1234-3p, hsa-miR-101-5p, hsa-miR-6780a-5p, hsa-miR-3664-5p, hsa-miR-545-3p,
hsa-miR-3910, hsa-miR-548ap-3p, hsa-miR-610, hsa-miR-135a-5p, hsa-miR-3616-5p, hsa-miR-1915-3p, hsa-miR-6825-5p, hsa-miR-6864-3p, hsa-miR-6770-5p, hsa-miR-4444, hsa-miR-141-3p, hsa-miR-607, hsa-miR-1228-3p, hsa-miR-1233-5p, hsa-miR-4428, hsa-miR-301b-3p, hsa-miR-6764-5p, hsa-miR-1304-3p, hsa-miR-4723-5p, hsa-miR-7843-5p, hsa-miR-612, hsa-miR-6757-5p, hsa-miR-6816-5p, hsa-miR-1275, hsa-miR-33a-5p,
hsa-miR-889-3p, hsa-miR-3670, hsa-miR-519c-3p, hsa-miR-4701-5p, hsa-miR-1249-5p, hsa-miR-195-5p, hsa-miR-6848-3p, hsa-miR-4509, hsa-miR-411-5p, hsa-miR-24-3p, hsa-miR-7854-3p, hsa-miR-372-5p, hsa-miR-3143, hsa-miR-153-5p, hsa-miR-526b-3p, hsa-miR-888-5p, hsa-miR-93-5p, hsa-miR-6821-3p, hsa-miR-616-5p, hsa-miR-9-5p, hsa-miR-5579-3p, hsa-miR-5195-5p, hsa-miR-2682-5p, hsa-miR-484, hsa-miR-6748-3p,
hsa-miR-17-5p, hsa-miR-637, hsa-miR-141-5p, hsa-miR-6808-5p, hsa-miR-3611, hsa-miR-6083, hsa-miR-15b-5p, hsa-miR-4757-5p, hsa-miR-146a-3p, hsa-miR-4699-5p, hsa-miR-4477b, hsa-miR-6884-5p, hsa-miR-548x-5p, hsa-miR-920, hsa-miR-7-5p, hsa-let-7b-5p, hsa-miR-4279, hsa-miR-4662b, hsa-miR-8082, hsa-miR-3135a, hsa-miR-1301-5p, hsa-miR-320a-3p, hsa-miR-548bb-3p, hsa-miR-4708-5p, hsa-miR-548aj-5p,
hsa-miR-3149, hsa-miR-548d-5p, hsa-miR-708-3p, hsa-let-7f-5p, hsa-miR-5197-5p, hsa-miR-615-3p, hsa-miR-657, hsa-miR-16-5p, hsa-miR-3915, hsa-miR-150-5p, hsa-miR-6845-3p, hsa-miR-148a-3p, hsa-miR-3929, hsa-miR-3652, hsa-miR-22-3p, hsa-miR-549a-3p, hsa-miR-7107-5p, hsa-miR-122-3p, hsa-miR-505-5p, hsa-miR-6796-5p, hsa-miR-4744, hsa-miR-335-3p, hsa-miR-5582-3p, hsa-miR-155-5p, hsa-miR-454-3p,
hsa-miR-4432, hsa-miR-196a-3p, hsa-miR-4722-5p, hsa-miR-30d-3p, hsa-miR-6089, hsa-miR-5089-5p, hsa-miR-583, hsa-miR-2278, hsa-miR-603, hsa-miR-552-5p, hsa-miR-5100, hsa-miR-383-5p, hsa-miR-4651, hsa-miR-3682-3p, hsa-miR-338-3p, hsa-miR-4296, hsa-miR-6760-5p, hsa-miR-4537, hsa-miR-3672, hsa-miR-411-3p, hsa-miR-27a-3p, hsa-miR-548ah-5p, hsa-miR-27b-3p, hsa-miR-3152-3p, hsa-miR-6516-3p,
hsa-miR-6129, hsa-miR-1-3p, hsa-miR-6860, hsa-miR-7160-5p, hsa-miR-6511a-5p, hsa-miR-4421, hsa-miR-6766-5p, hsa-miR-1303, hsa-miR-373-3p, hsa-miR-449c-5p, hsa-miR-152-3p, hsa-miR-3196, hsa-let-7d-5p, hsa-miR-3612, hsa-miR-146b-5p, hsa-miR-30c-1-3p, hsa-miR-3658, hsa-miR-4803, hsa-miR-4534, hsa-miR-4647, hsa-miR-146a-5p, hsa-miR-218-5p, hsa-miR-624-3p, hsa-miR-302c-3p, hsa-miR-4458,
hsa-miR-5692a, hsa-miR-302b-3p, hsa-miR-6838-5p, hsa-miR-3689a-3p, hsa-miR-129-5p, hsa-miR-5693, hsa-miR-3666, hsa-miR-6731-5p, hsa-miR-1305, hsa-miR-1293, hsa-miR-92a-2-5p, hsa-miR-197-5p, hsa-miR-106a-5p, hsa-miR-6883-5p, hsa-miR-1910-3p, hsa-miR-504-3p, hsa-miR-34b-3p, hsa-miR-3152-5p, hsa-miR-6893-5p, hsa-miR-3190-5p, hsa-miR-520c-3p, hsa-miR-5699-3p, hsa-miR-6078, hsa-miR-548z, hsa-miR-5187-3p,
hsa-miR-16-1-3p, hsa-miR-149-3p, hsa-miR-3175, hsa-miR-6787-3p, hsa-miR-25-5p, hsa-miR-5011-5p, hsa-miR-4766-5p, hsa-miR-190a-3p, hsa-miR-7150, hsa-miR-3614-5p, hsa-miR-6836-3p, hsa-miR-944, hsa-miR-3689b-3p, hsa-miR-940, hsa-miR-92a-3p, hsa-miR-3646, hsa-miR-6881-3p, hsa-miR-4785, hsa-miR-516a-5p, hsa-miR-6814-5p, hsa-miR-4789-3p, hsa-miR-4632-5p, hsa-miR-548d-3p, hsa-miR-122-5p, hsa-miR-6507-5p,
hsa-miR-548e-5p, hsa-miR-6499-3p, hsa-miR-6510-3p, hsa-miR-4700-5p, hsa-miR-298, hsa-miR-6807-5p, hsa-miR-1229-5p, hsa-miR-4506, hsa-miR-3663-5p, hsa-miR-5680, hsa-miR-6891-5p, hsa-miR-493-3p, hsa-miR-4423-3p, hsa-miR-151a-3p, hsa-miR-27a-5p, hsa-miR-5696, hsa-miR-4434, hsa-miR-3928-3p, hsa-miR-8055, hsa-miR-4306, hsa-miR-302a-3p, hsa-miR-544b, hsa-miR-525-5p, hsa-miR-6088, hsa-miR-1270,
hsa-miR-508-5p, hsa-miR-6736-3p, hsa-miR-1289, hsa-miR-6516-5p, hsa-miR-520h, hsa-miR-513a-3p, hsa-miR-665, hsa-miR-8089, hsa-miR-5580-3p, hsa-miR-3919, hsa-miR-4793-3p, hsa-miR-6127, hsa-miR-3942-3p, hsa-miR-4662a-5p, hsa-miR-26b-5p, hsa-miR-8052, hsa-miR-30b-5p, hsa-miR-3199, hsa-miR-30a-3p, hsa-miR-5001-3p, hsa-miR-3148, hsa-miR-28-3p, hsa-miR-185-5p, hsa-miR-223-5p, hsa-miR-4796-3p,
hsa-miR-4435, hsa-miR-510-5p, hsa-miR-6791-3p, hsa-miR-302a-5p, hsa-miR-6090, hsa-miR-4257, hsa-miR-548h-3p, hsa-miR-608, hsa-miR-1226-5p, hsa-miR-3180, hsa-miR-1225-3p, hsa-miR-4430, hsa-miR-1233-3p, hsa-miR-5591-5p, hsa-miR-6802-3p, hsa-miR-7847-3p, hsa-miR-410-3p, hsa-miR-4763-3p, hsa-miR-6818-3p, hsa-miR-6500-3p, hsa-miR-759, hsa-miR-641, hsa-miR-302e, hsa-miR-5589-5p, hsa-miR-6130,
hsa-miR-3189-3p, hsa-miR-501-5p, hsa-miR-6833-5p, hsa-miR-365a-5p, hsa-miR-335-5p, hsa-miR-3665, hsa-miR-518f-3p, hsa-miR-6086, hsa-miR-6843-3p, hsa-miR-5003-3p, hsa-miR-202-5p, hsa-miR-193b-3p, hsa-miR-661, hsa-miR-6785-5p, hsa-miR-4770, hsa-miR-425-5p, hsa-miR-6799-5p, hsa-miR-30c-2-3p, hsa-miR-4779, hsa-miR-4324, hsa-miR-3606-3p, hsa-miR-216a-5p, hsa-miR-764, hsa-miR-569, hsa-miR-329-3p,
hsa-miR-107, hsa-miR-7111-5p, hsa-miR-6831-3p, hsa-miR-6721-5p, hsa-miR-3145-5p, hsa-miR-4795-5p, hsa-miR-6878-3p, hsa-miR-208b-5p, hsa-miR-3616-3p, hsa-miR-7151-3p, hsa-miR-4774-3p, hsa-miR-6892-5p, hsa-miR-6878-5p, hsa-miR-212-5p, hsa-miR-4475, hsa-miR-4300, hsa-miR-6512-3p, hsa-miR-4726-3p, hsa-miR-576-3p, hsa-miR-208a-5p, hsa-miR-4789-5p

microRNA set: ubiquitin conjugating enzyme binding (GO:0031624)
